GO term: tRNA-dihydrouridine47 synthase activity
Species: Schizosaccharomyces pombe
Database: Gene Ontology annotations
Description: Catalysis of the reaction: a 5,6-dihydrouracil47 in tRNA + NAD(P) = H+ + a uracil47 in tRNA + NAD(P)H.
Identifier: GO:0102265
Parent terms: is a tRNA dihydrouridine synthase activity
Aspect: molecular function
Evidence codes: IEA electronic annotation

Genes annotated directly (1):
- dus3 (tRNA dihydrouridine synthase Dus3): enables, IEA
